# PD007046

Organism: Homo sapiens
Source: Probes & Drugs

Targets (5):
- MMP2 (matrix metallopeptidase 2): biochemical pActivity 7.1
- MMP13 (matrix metallopeptidase 13): biochemical pActivity 7.19
- MMP8 (matrix metallopeptidase 8): biochemical pActivity 7.09
- MMP3 (matrix metallopeptidase 3): biochemical pActivity 5.7
- MMP9 (matrix metallopeptidase 9): biochemical pActivity 7.28
